microRNA set: LILRA3
Species: Homo sapiens
Database: miEAA, miRTarBase mature

microRNAs (1):
- hsa-miR-335-5p
